Linker of nucleoskeleton and cytoskeleton complex subunits
Homo sapiens, HGNC gene groups

The LINC complex (Linker of Nucleoskeleton and Cytoskeleton) is a protein complex associated with both inner and outer membranes of the nucleus. It is composed of SUN-domain proteins and KASH-domain proteins. The SUN-domain proteins are associated with both nuclear lamins and chromatin and cross the inner nuclear membrane. They interact with the KASH domain proteins in the perinuclear (lumen) space between the two membranes. The KASH domain proteins cross the outer nuclear membrane and interact with actin filaments, microtubule filaments (through dynein and kinesin motors), intermediate filaments (through spectrin), centrosomes and cytoplasmic organelles. The number of SUN-domain and KASH-domain proteins increased in evolution. References: PMID:31406505, PMID:30888237.

Identifier: HGNC group 2005
Child terms with annotated genes: SUN family (SUN) (5); KASH domain containing (5)

SUN family (SUN) (5):
SPAG4, SUN1, SUN2, SUN3, SUN5

KASH domain containing (5):
SYNE3, SYNE4, SYNE2, KASH5, SYNE1
